Organism: Homo sapiens
Source: DSigDB
Evidence: PubChem bioassay activity

Targets (6):
- CYP2C19 (cytochrome P450 family 2 subfamily C member 19): Potency 12.5893 uM
- CYP2C9 (cytochrome P450 family 2 subfamily C member 9): Potency 12.5893 uM
- DRD3 (dopamine receptor D3)
- MAPT (microtubule associated protein tau)
- RGS4 (regulator of G protein signaling 4): Potency 23.7781 uM
- TSHR (thyroid stimulating hormone receptor): Potency 0.0126 uM

Compound: PROCATEROL
